miners
Homo sapiens, Harmonizome dataset GeneRIF Biological Term Annotations

Set type: biological term
Association: gene-biological term associations from literature-supported statements describing functions of genes
Measurement: association by literature curation

Genes (23):
- ANXA5 (annexin A5)
- ERBB2 (erb-b2 receptor tyrosine kinase 2)
- FHIT (fragile histidine triad diadenosine triphosphatase)
- GSTM1 (glutathione S-transferase mu 1)
- GSTP1 (glutathione S-transferase pi 1)
- HIF1A (hypoxia inducible factor 1 subunit alpha)
- HSPA4 (heat shock protein family A (Hsp70) member 4)
- HSPB1 (heat shock protein family B (small) member 1)
- ICAM1 (intercellular adhesion molecule 1)
- IFNGR1 (interferon gamma receptor 1)
- IL10 (interleukin 10)
- IL12B (interleukin 12B)
- IL6 (interleukin 6)
- NOS2 (nitric oxide synthase 2)
- NOTCH1 (notch receptor 1)
- RIOX2 (ribosomal oxygenase 2)
- SCGB1A1 (secretoglobin family 1A member 1)
- SFTPA1 (surfactant protein A1)
- SFTPD (surfactant protein D)
- SLC11A1 (solute carrier family 11 member 1)
- TGFB1 (transforming growth factor beta 1)
- TNF (tumor necrosis factor)
- VEGFA (vascular endothelial growth factor A)
